Organism: Mus musculus
Source: MSigDB 2026.2.Mm, Mammalian Phenotype Ontology

Members (18):
Acp2 Alk Alx4 Ass1 Atf4 Ctsl Edaradd Egfr Eml1 Fa2h Grhl1 Lbr Map1b mt-Rnr2 Otc Sox18 Spta1 Thra

Set: MP_DELAYED_HAIR_APPEARANCE
late onset of the first appearance of the fur
Exact source: MP:0000422
